Organism: Danio rerio
Source: Alliance of Genome Resources curated wild-type expression
Aspect: zebrafish anatomy

Genes expressed here (108):
- fzd7b (frizzled class receptor 7b): (Gastrula:Bud, RNA in situ); (Segmentation:14-19 somites, RNA in situ)
- pax2a (paired box 2a): (Segmentation:5-9 somites, RNA in situ) PMID:25665164; (Segmentation:5-9 somites, RNA in situ) PMID:24849601; 4 more
- si:ch211-198j3.1 (si:ch211-198j3.1): (Segmentation:5-9 somites, RNA in situ)
- clec14a (C-type lectin domain containing 14A): (Segmentation:14-19 somites, RNA in situ) PMID:15802528
- kdrl (kinase insert domain receptor like): (Segmentation:10-13 somites, RNA in situ) PMID:16336046; (Segmentation:10-13 somites, RNA in situ) PMID:17125762; 6 more
- hdlbpb (high density lipoprotein binding protein b): (Segmentation:14-19 somites, RNA in situ)
- dhrs3a (dehydrogenase/reductase 3a): (Gastrula:Bud, RNA in situ) PMID:19874812
- ackr5 (atypical chemokine receptor 5): (Segmentation:14-19 somites, RNA in situ) PMID:15802528
- nrip1b (nuclear receptor interacting protein 1b): (Segmentation:1-4 somites, RNA in situ) PMID:19874812
- kif26ab (kinesin family member 26Ab): (Segmentation:5-9 somites, RNA in situ)
- myl7 (myosin, light chain 7, regulatory): (Segmentation:14-19 somites, RNA in situ) PMID:21466798
- spaw (southpaw): (Segmentation:5-9 somites, RNA in situ) PMID:15992547; (Segmentation:14-19 somites, RNA in situ) PMID:22687244; 10 more
- bmper (BMP binding endothelial regulator): (Gastrula:Bud, RNA in situ) PMID:16439480; (Gastrula:Bud, RNA in situ) PMID:19007769
- pitx2 (paired-like homeodomain 2): (Segmentation:20-25 somites, RNA in situ) PMID:15716348; (Segmentation:20-25 somites, RNA in situ) PMID:29914374
- cpox (coproporphyrinogen oxidase): (Segmentation:10-13 somites, RNA in situ) PMID:15937927; (Segmentation:14-19 somites, RNA in situ) PMID:15937927
- gata1a (GATA binding protein 1a): (Segmentation:5-9 somites, RNA in situ) PMID:16672337; (Segmentation:5-9 somites, RNA in situ) PMID:24525188; 16 more
- rps6ka3a (ribosomal protein S6 kinase A3a): (Segmentation:5-9 somites, RNA in situ)
- ift70 (intraflagellar transport 70): (Segmentation:10-13 somites, RNA in situ) PMID:17761526
- gata4 (GATA binding protein 4): (Segmentation:10-13 somites, RNA in situ) PMID:12912923
- bcl6aa (BCL6 transcription repressor aa): (Gastrula:Bud, RNA in situ) PMID:36389136
- hoxb5a (homeobox B5a): (Segmentation:10-13 somites, RNA in situ) PMID:18031199
- twist1a (twist family bHLH transcription factor 1a): (Segmentation:10-13 somites, RNA in situ) PMID:17685477; (Segmentation:1-4 somites, RNA in situ) PMID:17685477; 1 more
- aqp8a.1 (aquaporin 8a, tandem duplicate 1): (Segmentation:14-19 somites, RNA in situ) PMID:15802528
- sox7 (SRY-box transcription factor 7): (Segmentation:5-9 somites, RNA in situ) PMID:18032732
- gpr161b (G protein-coupled receptor 161b): (Segmentation:14-19 somites, RNA in situ) PMID:18755178
- id:ibd1255 (id:ibd1255): (Segmentation:5-9 somites, RNA in situ)
- pcdh8.1 (protocadherin 8, tandem duplication 1): (Gastrula:Bud, RNA in situ) PMID:18538138
- lft1 (lefty1): (Segmentation:20-25 somites, RNA in situ) PMID:20014342; (Segmentation:14-19 somites, RNA in situ) PMID:20014342
- ptbp1b (polypyrimidine tract binding protein 1b): (Segmentation:5-9 somites, RNA in situ)
- cdh5 (cadherin 5): (Segmentation:10-13 somites, RNA in situ) PMID:17125762; (Segmentation:14-19 somites, RNA in situ) PMID:15802528; 1 more
- cahz (carbonic anhydrase): (Segmentation:10-13 somites, RNA in situ) PMID:15937927
- scarf1 (scavenger receptor class F, member 1): (Segmentation:20-25 somites, RNA in situ) PMID:15802528
- ptch2 (patched 2): (Segmentation:5-9 somites, RNA in situ) PMID:25024229
- znfl2a (zinc finger-like gene 2a): (Segmentation:10-13 somites, RNA in situ) PMID:15937927; (Segmentation:14-19 somites, RNA in situ) PMID:15937927
- ssb (small RNA binding exonuclease protection factor La): (Gastrula:Bud, RNA in situ)
- spi1b (Spi-1 proto-oncogene b): (Segmentation:1-4 somites, RNA in situ) PMID:15644413
- dusp5 (dual specificity phosphatase 5): (Segmentation:14-19 somites, RNA in situ) PMID:15802528; (Segmentation:14-19 somites, RNA in situ) PMID:15937927; 3 more
- prtga (protogenin homolog a (Gallus gallus)): (Segmentation:20-25 somites, RNA in situ) PMID:16881056; (Segmentation:10-13 somites, RNA in situ) PMID:16881056
- flt4 (fms related receptor tyrosine kinase 4): (Segmentation:10-13 somites, RNA in situ) PMID:17125762
- tshz3b (teashirt zinc finger homeobox 3b): (Gastrula:Bud, RNA in situ) PMID:20108322
- aqp1a.1 (aquaporin 1 (Colton blood group) a, tandem duplicate 1): (Segmentation:14-19 somites, RNA in situ) PMID:20739606
- plxnd1 (plexin D1): (Segmentation:10-13 somites, RNA in situ) PMID:17125762
- foxj1a (forkhead box J1a): (Segmentation:5-9 somites, RNA in situ)
- smad3b (SMAD family member 3b): (Segmentation:1-4 somites, RNA in situ) PMID:12112463
- enc3 (ectodermal-neural cortex 3): (Segmentation:5-9 somites, RNA in situ)
- klf17 (KLF transcription factor 17): (Segmentation:14-19 somites, RNA in situ)
- nr6a1b (nuclear receptor subfamily 6, group A, member 1b): (Segmentation:14-19 somites, RNA in situ) PMID:41733738; (Segmentation:5-9 somites, RNA in situ) PMID:41733738
- osr1 (odd-skipped related transcription factor 1): (Segmentation:14-19 somites, RNA in situ) PMID:18787069; (Segmentation:10-13 somites, RNA in situ) PMID:18787069; 1 more
- melk (maternal embryonic leucine zipper kinase): (Segmentation:5-9 somites, RNA in situ) PMID:16024803
- tal1 (T-cell acute lymphocytic leukemia 1): (Segmentation:5-9 somites, RNA in situ) PMID:17761518; (Segmentation:5-9 somites, RNA in situ) PMID:16336046; 10 more
- tpt1 (tumor protein, translationally-controlled 1): (Segmentation:5-9 somites, RNA in situ)
- kita (KIT proto-oncogene, receptor tyrosine kinase a): (Segmentation:14-19 somites, RNA in situ) PMID:10393121
- wnt11 (wingless-type MMTV integration site family, member 11): (Segmentation:1-4 somites, RNA in situ) PMID:19874812
- tbx2a (T-box transcription factor 2a): (Segmentation:20-25 somites, RNA in situ) PMID:24130849
- fstl1a (follistatin like 1a): (Segmentation:14-19 somites, RNA in situ)
- b4galt1 (beta-1,4-galactosyltransferase 1): (Segmentation:20-25 somites, RNA in situ) PMID:16904099
- id2a (inhibitor of DNA binding 2a): (Segmentation:14-19 somites, RNA in situ) PMID:16252281
- alcama (activated leukocyte cell adhesion molecule a): (Segmentation:20-25 somites, RNA in situ) PMID:16750657
- hhex (hematopoietically expressed homeobox): (Segmentation:1-4 somites, RNA in situ) PMID:15644413
- si:ch211-279m15.1 (si:ch211-279m15.1): (Segmentation:5-9 somites, RNA in situ)
- wu:fc57f07 (wu:fc57f07): (Segmentation:20-25 somites, RNA in situ)
- dkk1b (dickkopf WNT signaling pathway inhibitor 1b): (Gastrula:Bud, RNA in situ) PMID:21889616
- her12 (hairy-related 12): (Gastrula:Bud, RNA in situ) PMID:16544152
- myb (MYB proto-oncogene, transcription factor): (Segmentation:10-13 somites, RNA in situ) PMID:15617691
- rxrga (retinoid x receptor, gamma a): (Segmentation:1-4 somites, RNA in situ) PMID:19874812
- lft2 (lefty2): (Segmentation:20-25 somites, RNA in situ) PMID:20014342
- mych (myelocytomatosis oncogene homolog): (Segmentation:5-9 somites, RNA in situ)
- cxcl12b (C-X-C motif chemokine ligand 12b): (Gastrula:Bud, RNA in situ) PMID:18719251
- wu:fa10d10 (wu:fa10d10): (Segmentation:10-13 somites, RNA in situ) PMID:21787765
- mnx2b (motor neuron and pancreas homeobox 2b): (Segmentation:10-13 somites, RNA in situ) PMID:15063174; (Segmentation:1-4 somites, RNA in situ) PMID:15063174
- drl (draculin): (Segmentation:14-19 somites, RNA in situ) PMID:15617691; (Segmentation:1-4 somites, RNA in situ) PMID:15617691; 5 more
- ldb1b (LIM domain binding 1b): (Segmentation:14-19 somites, RNA in situ) PMID:9507128
- cxcl12a (C-X-C motif chemokine ligand 12a): (Segmentation:5-9 somites, RNA in situ) PMID:17517144
- gli2a (GLI family zinc finger 2a): (Segmentation:1-4 somites, RNA in situ) PMID:15614761
- gata2a (GATA binding protein 2a): (Segmentation:10-13 somites, RNA in situ) PMID:18046332; (Segmentation:10-13 somites, RNA in situ) PMID:15617691; 2 more
- fli1 (Fli-1 proto-oncogene, ETS transcription factor): (Segmentation:5-9 somites, RNA in situ) PMID:16336046; (Segmentation:5-9 somites, RNA in situ) PMID:17125762; 4 more
- etsrp (ETS1-related protein): (Segmentation:5-9 somites, RNA in situ) PMID:17125762; (Segmentation:10-13 somites, RNA in situ) PMID:17125762; 3 more
- chsy3 (chondroitin sulfate synthase 3): (Segmentation:14-19 somites, RNA in situ) PMID:23703795
- pkd1b (polycystic kidney disease 1b): (Segmentation:14-19 somites, RNA in situ) PMID:20335443
- id:ibd1132 (id:ibd1132): (Segmentation:5-9 somites, RNA in situ)
- isl1a (ISL LIM homeobox 1a): (Segmentation:1-4 somites, RNA in situ) PMID:22771034
- dact2 (dishevelled binding antagonist of beta catenin 2): (Gastrula:Bud, RNA in situ) PMID:15539487
- gata5 (GATA binding protein 5): (Segmentation:10-13 somites, RNA in situ) PMID:12912923; (Segmentation:1-4 somites, RNA in situ) PMID:10375499; 2 more
- fgf8a (fibroblast growth factor 8a): (Segmentation:1-4 somites, RNA in situ) PMID:17239227; (Segmentation:1-4 somites, RNA in situ) PMID:22274990; 1 more
- cxcr4b (C-X-C motif chemokine receptor 4b): (Segmentation:5-9 somites, RNA in situ) PMID:11731248
- aldh1a2 (aldehyde dehydrogenase 1 family, member A2): (Segmentation:5-9 somites, RNA in situ) PMID:17079270; (Segmentation:1-4 somites, RNA in situ) PMID:15889082; 1 more
- her1 (hairy-related 1): (Segmentation:10-13 somites, RNA in situ) PMID:16904099
- fli1rs (Fli-1 proto-oncogene, ETS transcription factor-related sequence): (Segmentation:10-13 somites, RNA in situ) PMID:17125762; (Segmentation:5-9 somites, RNA in situ) PMID:17125762; 1 more
- foxl1 (forkhead box L1): (Segmentation:20-25 somites, RNA in situ) PMID:16980626; (Segmentation:14-19 somites, RNA in situ) PMID:16980626; 1 more
- id:ibd5030 (id:ibd5030): (Segmentation:5-9 somites, RNA in situ)
- hand2 (heart and neural crest derivatives expressed 2): (Gastrula:Bud, RNA in situ) PMID:10821756; (Gastrula:Bud, RNA in situ) PMID:19158954; 1 more
- lmo2 (LIM domain only 2 (rhombotin-like 1)): (Segmentation:20-25 somites, RNA in situ) PMID:15617691; (Segmentation:5-9 somites, RNA in situ) PMID:20020200; 4 more
- btg2 (BTG anti-proliferation factor 2): (Segmentation:5-9 somites, RNA in situ)
- cxcr4a (C-X-C motif chemokine receptor 4a): (Segmentation:10-13 somites, RNA in situ) PMID:19797767
- blf (bloody fingers): (Segmentation:1-4 somites, RNA in situ) PMID:15890328
- nr2f6b (nuclear receptor subfamily 2, group F, member 6b): (Segmentation:1-4 somites, RNA in situ) PMID:19874812
- mnx1 (motor neuron and pancreas homeobox 1): (Segmentation:10-13 somites, RNA in situ) PMID:15063174; (Segmentation:1-4 somites, RNA in situ) PMID:15063174
- raraa (retinoic acid receptor, alpha a): (Gastrula:Bud, RNA in situ) PMID:16455309; (Gastrula:90%-epiboly, RNA in situ) PMID:16455309; 1 more
- mcamb (melanoma cell adhesion molecule b): (Segmentation:5-9 somites, RNA in situ); (Segmentation:10-13 somites, RNA in situ) PMID:24335906; 1 more
- ets1 (ETS proto-oncogene 1, transcription factor): (Segmentation:10-13 somites, RNA in situ) PMID:17125762; (Segmentation:14-19 somites, RNA in situ) PMID:17125762; 1 more
- sox18 (SRY-box transcription factor 18): (Segmentation:5-9 somites, RNA in situ) PMID:18032732
- ftr82 (finTRIM family, member 82): (Segmentation:5-9 somites, RNA in situ)
- cldng (claudin g): (Segmentation:14-19 somites, RNA in situ) PMID:15937927; (Segmentation:10-13 somites, RNA in situ) PMID:15937927
- etv5a (ETS variant transcription factor 5a): (Segmentation:5-9 somites, RNA in situ) PMID:24101720
- runx1 (RUNX family transcription factor 1): (Segmentation:10-13 somites, RNA in situ) PMID:16166372; (Segmentation:10-13 somites, RNA in situ) PMID:15617691; 1 more
- hapln1b (hyaluronan and proteoglycan link protein 1b): (Segmentation:14-19 somites, RNA in situ)
- tbx5a (T-box transcription factor 5a): (Segmentation:14-19 somites, RNA in situ) PMID:12397116; (Gastrula:Bud, RNA in situ) PMID:19158954
- nkx2-5 (NK2 homeobox 5): (Segmentation:1-4 somites, RNA in situ) PMID:22168922; (Segmentation:1-4 somites, RNA in situ) PMID:17336906; 7 more

Further genes annotated to more specific terms (41):
asxl1, bcl2a, bmp2a, cers2b, chpfa, cspg4, drll.2, drll.3, elovl6, erg, etv6, f11r.1, f2r, foxo3b, gfi1aa, gfi1ab, gfi1b, glcci1a, hbae1.1, hbbe1.1, hoxa13b, isl2a, jun, klf3, krcp,
lcp1, ldb2a, lyz, mpx, notch1a, notch3, npas4l, rarga, sh3gl3b, slc4a1a, smchd1, sox2ot, sparc, tgfbr2b, vhl, wu:fb97g03

Structure: lateral mesoderm
Identifier: ZFA:0001065
Parent terms: is a mesoderm
Child terms with annotated genes: anterior lateral mesoderm (26); posterior lateral mesoderm (53)
